Disease Exacerbation
Homo sapiens, DisGeNET, all sources

UMLS: C0235874
Class: Finding

Score 0.3 or more (165):
ABCF1, CRYBG1, AMFR, APEX1, APOE, KLK3, ABCC6, ARG2, ALDH7A1, ATP7B, CCND1, BCL2, BMI1, CAT, CCNE1, CDH1, CDH2, CTSC, CGA, CLCN3, CLN3, COL7A1, ATF2, CSTA, CTNNB1,
CTSB, CYP2A6, DDB1, DPAGT1, E2F2, E2F4, E2F5, EDNRA, EGF, EGFR, EPHA2, ERBB2, ERBB3, ESR1, FGF2, FKBP2, FLT1, GJA1, GSTP1, HIF1A, HNRNPL, HRAS, IDH3B, IL1A, IL1RAP,
ING1, KRAS, LAMC2, M6PR, MKI67, MMP2, ABCC1, MYC, NDUFA2, NDUFS1, NDUFV1, PA2G4, PDHA1, ABCB1, ABCB4, PHB1, PIK3CA, PPP2R1A, PTPA, PREP, PRKAB1, PTEN, PTPRF, ABCD4, RAD23A,
RAP1GAP, RPL13, RPL15, RPL18, RPS6, RPS15, RPS19, RPS21, RPS26, RRM1, RXRB, SNRPB, SOD2, SOD3, SREBF2, STAT1, ZEB1, TERT, TOP1, TOP2A, TP53, VCP, VEGFB, XPC, YY1,
TAF15, SYMPK, PLPP1, SUCLG1, CDKL2, RRP9, WDR46, TMEM63A, KEAP1, ZEB2, ABCF2, TRAP1, CNPY2, ABCA7, YAP1, NOP56, PRDX4, CCT7, TXNIP, PRDX3, CHEK2, KDM1A, FAM168A, BOP1, RIGI,
RCHY1, SERBP1, ACAD8, SNX5, PRPF19, MRPS18B, MRPL13, CD274, ABT1, CPSF1, COPS7A, UBXN1, ZNF593, HIKESHI, NBAS, POLR3K, PTOV1, NAXD, EXOSC5, RANBP10, MRPS11, E2F8, PUS1, URM1, ARFGAP2,
ABCC11, E2F7, ABCA13, MIR100, MIR145, MIR200B, MIR200C, MIR21, MIR29C, MIR34B, MIR99A, MIR346, MIR33B, MIR885, MIR4324

Score 0.1 to 0.3 (1):
MIR196A2
